GO term: cytoplasmic vesicle lumen
Species: Gallus gallus
Database: Gene Ontology annotations
Description: The volume enclosed by a cytoplasmic vesicle.
Identifier: GO:0060205
Parent terms: is a vesicle lumen; is a intracellular organelle lumen; part of cytoplasmic vesicle
Child terms with annotated genes: melanosome lumen (1); secretory granule lumen (8)
Aspect: cellular component
Evidence codes: IEA electronic annotation; ISS sequence or structural similarity

Genes annotated directly (3):
- FASLG (Fas ligand (TNF superfamily, member 6)): located in, IEA
- ADA (adenosine deaminase): located in, IEA; ISS
- SERPINI1 (serpin family I member 1): located in, ISS

Further genes annotated to more specific terms (9):
DBH, GRP, IGF1, GHRL, PENK, PDYN, PCSK1, VPS13A, PMEL
